Organism: Homo sapiens
Source: miEAA, miRPathDB GO Biological process mature

microRNAs (21):
- hsa-miR-101-3p
- hsa-miR-124-3p
- hsa-miR-128-3p
- hsa-miR-135a-5p
- hsa-miR-143-3p
- hsa-miR-152-3p
- hsa-miR-200b-3p
- hsa-miR-203a-3p
- hsa-miR-205-5p
- hsa-miR-22-3p
- hsa-miR-224-5p
- hsa-miR-29a-3p
- hsa-miR-29b-3p
- hsa-miR-29c-3p
- hsa-miR-33b-5p
- hsa-miR-34c-5p
- hsa-miR-363-5p
- hsa-miR-429
- hsa-miR-6745
- hsa-miR-6826-5p
- hsa-miR-9-5p

microRNA set: platelet-derived growth factor receptor signaling pathway
